Wounds and Injuries
Homo sapiens, Rat Genome Database disease ontology annotations

Damage inflicted on the body as the direct or indirect result of an external force, with or without disruption of structural continuity.

Identifier: DOID:9001600
Synonyms: Injuries; Injuries, Wounds; Injury; Injury and Wounds; Research Related Injuries; Research-Related Injury
Parent terms: is a disease
Child terms with annotated genes: Spinal Cord Injuries (293); Radiation Injuries (88); Vascular System Injuries (18); Multiple Trauma (3); Penetrating Wounds (24); Surgical Wound (4); Traumatic Shock (3); Sprains and Strains (4); Asphyxia (25); Heat Stress Disorders (47); Crush Injuries (1); Electric Injuries (5); Thoracic Injuries (344); Cold Injury (6); Barotrauma (3); Bites and Stings (1); Bone Fractures (116); Back Injuries (10); Foreign Bodies (3); Joint Dislocations (55); Tooth Injuries (1); Nerve Injuries (47); limb injury (53); Shoulder Injuries (7); Tympanic Membrane Perforation (5); Birth Injuries (1); Rupture (9); Nervous System Trauma (616); Testicular Injury (6); Nonpenetrating Wounds (28); Frostbite (4); Burns (97); Cartilage Fractures (1); Tendon Injuries (19); Skeletal Muscle Injuries (6); Extravasation of Diagnostic and Therapeutic Materials (7); Hip Injuries (23); Self Mutilation (6)
Further genes annotated only to more specific terms: 1041
Evidence codes: EXP inferred from experiment; IDA direct assay; ISO sequence orthology

Genes annotated directly (47):
- ALOX15 (arachidonate 15-lipoxygenase): ISO PMID:15708862
- ANKRD1 (ankyrin repeat domain 1): ISO PMID:15632022
- ARG1 (arginase 1): ISO PMID:12069499
- CALCA (calcitonin related polypeptide alpha): EXP from CTD PMID:18430544
- CARTPT (CART prepropeptide): disease progression, ISO PMID:29115641
- CXCL1 (C-X-C motif chemokine ligand 1): EXP from CTD PMID:21192278
- CXCL12 (C-X-C motif chemokine ligand 12): ISO PMID:19327017
- CXCL2 (C-X-C motif chemokine ligand 2): EXP from CTD PMID:21192278
- DCN (decorin): ISO PMID:19393425
- EGF (epidermal growth factor): EXP from CTD PMID:21967610; ISO PMID:15885173
- ENG (endoglin): disease progression, ISO PMID:23349951
- FGF2 (fibroblast growth factor 2): EXP from CTD PMID:11842932; IDA PMID:16008728; ISO PMID:12533868 | treatment, IDA PMID:23603001; ISO PMID:21402405
- GC (GC vitamin D binding protein): EXP from CTD PMID:17852808 | treatment, ISO PMID:24263389
- HGF (hepatocyte growth factor): treatment, IDA PMID:16572191
- HMOX1 (heme oxygenase 1): EXP from CTD PMID:12649161
- HP (haptoglobin): ISO PMID:11521461 | treatment, ISO PMID:24263389
- ICAM1 (intercellular adhesion molecule 1): EXP from CTD PMID:21192278
- IGF1 (insulin like growth factor 1): ISO PMID:20713758; ISO PMID:21296499
- IL10 (interleukin 10): ISO PMID:14715528
- IL1A (interleukin 1 alpha): ISO PMID:18638276
- IL6 (interleukin 6): EXP from CTD PMID:21192278
- LAMA3 (laminin subunit alpha 3): EXP from CTD PMID:15541073
- LAMB3 (laminin subunit beta 3): EXP from CTD PMID:15541073
- LAMC2 (laminin subunit gamma 2): EXP from CTD PMID:15541073
- LTF (lactotransferrin): EXP from CTD PMID:16640825
- LUM (lumican): EXP from CTD PMID:24367547
- MMP7 (matrix metallopeptidase 7): ISO PMID:9888422
- MMP8 (matrix metallopeptidase 8): EXP from CTD PMID:11172683
- MPO (myeloperoxidase): EXP from CTD PMID:21192278
- OPRL1 (opioid related nociceptin receptor 1): ISO PMID:11931711
- OPTN (optineurin): ISO PMID:16109995
- PDGFA (platelet derived growth factor subunit A): ISO PMID:18205704
- PDGFB (platelet derived growth factor subunit B): ISO PMID:12533868 | treatment, IDA PMID:3280728
- PDGFRB (platelet derived growth factor receptor beta): ISO PMID:12533868
- PLAT (plasminogen activator, tissue type): ISO PMID:25423126
- PNOC (prepronociceptin): ISO PMID:11931711
- POSTN (periostin): ISO PMID:22681660
- PTPN1 (protein tyrosine phosphatase non-receptor type 1): treatment, ISO PMID:25395617
- SPARC (secreted protein acidic and cysteine rich): ISO PMID:8245406
- SPP1 (secreted phosphoprotein 1): EXP from CTD PMID:9525990
- TGFB1 (transforming growth factor beta 1): ISO PMID:12533868; ISO PMID:17117936
- TGFB2 (transforming growth factor beta 2): ISO PMID:17117936; ISO PMID:18205704
- TGFB3 (transforming growth factor beta 3): ISO PMID:18205704
- TIMP1 (TIMP metallopeptidase inhibitor 1): ISO PMID:16683235
- TIMP4 (TIMP metallopeptidase inhibitor 4): ISO PMID:10082471
- TNF (tumor necrosis factor): EXP from CTD PMID:21192278
- VEGFA (vascular endothelial growth factor A): treatment, IDA PMID:23603001
